Cdc23
Homo sapiens, Harmonizome dataset InterPro Predicted Protein Domain Annotations

cell division cycle 23. The protein encoded by this gene shares strong similarity with Saccharomyces cerevisiae Cdc23, a protein essential for cell cycle progression through the G2/M transition. This protein is a component of anaphase-promoting complex (APC), which is composed of eight protein subunits and highly conserved in eukaryotic cells. APC catalyzes the formation of cyclin B-ubiquitin conjugate that is responsible for the ubiquitin-mediated proteolysis of B-type cyclins. This protein and 3 other members of the APC complex contain the TPR (tetratricopeptide repeat), a protein domain important for protein-protein interaction. [provided by RefSeq, Jul 2008] (NCBI Entrez Gene Database, 8697)

Link: https://www.ebi.ac.uk/interpro/entry/IPR007192
Set type: protein domain
Association: protein-protein domain associations by sequence similarity to domain signatures
Measurement: association by computational motif search

Genes (1):
- CDC23 (cell division cycle 23)
